# [acyl-carrier-protein] S-malonyltransferase activity

Organism: Sus scrofa
Source: Gene Ontology annotations
Aspect: molecular function
Evidence codes: IEA electronic annotation

Catalysis of the reaction: malonyl-CoA + [acyl-carrier protein] = CoA + malonyl-[acyl-carrier protein].

Genes annotated directly (2):
- FASN (fatty acid synthase): enables, IEA
- MCAT (malonyl-CoA-acyl carrier protein transacylase): enables, IEA

Identifier: GO:0004314
Synonyms: [acyl-carrier protein] S-malonyltransferase activity; ACP S-malonyltransferase activity
Parent terms: is a S-malonyltransferase activity
